Structure: ABplapappp
Species: Caenorhabditis elegans
Database: WormBase anatomy annotations
Description: embryonic cell
Identifier: WBbt:0006630
Parent terms: is a embryonic cell

Genes expressed here (5):
- egl-18 (Putative transcription factor egl-18): WBPaper00004833
- elt-6 (Transcription factor elt-6): WBPaper00004833
- hcp-3 (Histone H3-like centromeric protein hcp-3): enriched, WBPaper00061340 | uncertain, WBPaper00005281
- nhr-2 (Nuclear hormone receptor family member nhr-2): uncertain, WBPaper00002779
- ten-1 (EGF-like domain-containing protein;Teneurin-1;Tox-GHH domain-containing protein): WBPaper00025239

Genes expressed here: WBPaper00040986 (18):
ama-1 C25D7.10 cdc-5L ceh-41 ceh-43 die-1 elt-1 eor-1 mab-5 moe-3 myrf-2 nhr-171 nhr-49 R144.3 rbm-26 sup-37 unc-130 zip-8

Genes expressed here: enriched, WBPaper00061340 (299):
fbxb-78, nemp-1, T28D9.1, F13A7.14, mtm-5, htz-1, str-225, Y45G5AM.7, aipl-1, Y17D7C.6, sas-7, unc-129, lin-1, hcp-2, clec-12, citk-2, pafo-1, pri-1, psf-3, kal-1, F40F4.7, rba-1, tost-1, mps-2, apc-1,
mes-2, dlc-3, sas-4, F54E7.9, lin-46, rnr-1, K09C8.2, lin-53, fbxa-128, K08F4.3, kbp-2, pup-2, rpa-2, sws-1, hyls-1, citk-1, unc-85, Y69A2AR.28, mom-2, fbxb-37, sas-5, F33H2.3, mcm-7, T04F8.9, cdl-1,
Y47G6A.31, tyms-1, E01G6.2, Y64G10A.7, cec-8, F53H1.4, sas-6, cku-70, cdt-1, rif-1.1, hphd-1, scc-1, ZK930.6, F58H1.5, cdk-2, sem-2, F07C6.4, ccep-135, R02D5.1, fbxa-67, him-10, Y39G10AR.9, top-2, orc-3, hil-2,
baz-2, mec-7, ztf-11, rsa-2, R04B3.2, ral-1, ahr-1, pold-2, F14F7.5, tbx-2, chmp-7, fzy-1, mab-20, rsa-1, K03H1.7, M03B6.4, tofu-6, C49F5.6, F11C3.1, W04A8.1, cutl-18, lem-3, ras-1, C39E9.12, srd-4,
T27A1.2, npp-16, sgo-1, hcp-6, capg-2, pfn-1, smrn-1, tim-1, let-418, nhr-91, aakg-5, div-1, bmk-1, Y37E11AM.2, lig-1, Y17G9B.2, chaf-1, unc-86, Y106G6H.16, aspm-1, mex-3, egl-1, R11G1.2, asp-4, orc-1,
crn-1, F57G12.1, tba-2, C05C8.5, ctf-8, sys-1, W03A5.2, ndc-80, E01G4.5, plk-1, Y22D7AL.6, attf-2, npp-26, spd-5, C46C11.4, mel-28, ptrn-1, ctf-18, F35B3.7, attf-4, his-32, pif-1, frm-4, kbp-5, snr-3,
hasp-1, pri-2, T19B10.2, rfc-2, knl-3, C23F12.4, hcp-4, his-60, smc-3, cyb-3, Y105C5B.20, Y37E3.30, knl-2, tbb-1, pcn-1, pole-1, T05A7.3, ran-1, set-1, mcm-3, F40G9.6, hil-3, tbc-19, his-24, fntb-1,
rmh-2, ung-1, fbxl-2, Y22D7AR.6, ttc-5, kle-2, C29A12.1, sax-2, gmn-1, Y75B8A.18, ntl-2.2, srh-170, cya-1, thk-1, Y54G9A.5, F40G9.15, T24C4.2, air-1, ZK512.1, mis-12, cks-1, cyd-1, lin-32, rfc-3, olrn-1,
kbp-3, Y23H5A.2, smgl-2, ipla-3, rpa-1, smo-1, K07C5.3, C27F2.10, homt-1, srh-33, mcm-4, Y94H6A.3, unc-61, ddr-1, kbp-1, toe-2, tpxl-1, ctsa-1.1, egl-5, csc-1, his-72, hmg-1.1, F40G9.5, air-2, sld-5,
smc-4, bub-1, fmi-1, Y43F8B.9, wac-1.2, dnsn-1, C05D9.7, frpr-2, ctf-4, erh-2, F45E4.6, brd-1, cyb-1, nasp-1, mig-14, ced-8, wapl-1, try-5, dnj-28, smu-2, H03G16.5, M02H5.8, bath-38, icp-1, hsf-1,
F54D5.5, mix-1, mcm-5, swsn-9, AH9.3, fbxb-42, kbp-4, Y50E8A.5, Y37E11AL.3, hlh-3, H14E04.2, ify-1, F26F4.8, mcm-2, ced-11, cec-5, rgs-11, lin-5, W03A5.1, F32H5.3, nop-1, C07A9.9, skpt-1, tipn-1, T23C6.4,
zmp-5, C09G4.4, spd-2, ddr-2, ced-3, tbca-1, shc-2, inx-22, C52A10.3, T25E12.6, inft-2, F58D2.4, mdf-2, sel-10, cdk-1, ssup-72, mcm-6, C50F4.6, sld-2, Y38F1A.4, klp-19, hmg-11, zen-4, vab-1
